Myoblasts, Limb buds
Mus musculus, singleCellBase

Papers: Unblending of Transcriptional Condensates in Human Repeat Expansion Disease
Tissue: Limb buds

Markers, PMID 32386547 (3):
Myod1, Myog, Tnnt2
